ZNF257 (zinc finger protein 257)
Homo sapiens, ChEA3 tissue library, retina

Content: genes co-expressed with the factor in samples of this tissue

Co-expressed genes (300):
ZNF492, MTRNR2L13, ZNF726, FRG1, ZNF43, RP11-129H15.4, TRIM34, RP11-28P17.3, RP3-406A7.1, RPS17P11, ZNF99, RPL7P5, RP11-147K6.2, RPL34P33, AC006445.6, CYCSP48, ZNF730, OR10G9, COX5BP1, RP11-438F14.10, LHX8, ZNF723, ZNF729, AC068137.13, TMEM225,
RP11-59O2.1, RP11-329A14.2, XTBD1P1, OR6M3P, PPEF1, RP11-759L5.2, RPS15AP9, TPH1, RP6-29D12.3, ARL6IP1P1, RP11-304C16.2, MTND4LP21, RP11-543E8.2, SNRPGP8, GPLD1, RP11-304C16.3, ARL2BPP2, TUBB4BP7, RAC1P9, RPS23P7, SPRR2F, RP11-408E1.1, VDAC1P10, TFF1, VN1R76P,
PGAM1P2, ATP5MC2P1, OR4D5, RPS15AP25, RPL21P6, AP1B1P2, RPSAP28, ATP5F1BP1, RP11-315O8.1, RP11-347C18.1, RP13-75G22.1, RAD23BP2, C2orf69P1, ZNF676, RP11-313E4.1, RP11-369G6.2, AC011155.1, ASS1P6, RP11-451J24.1, SNX6P1, ZNF680P1, SPATA31E1, CCNQP2, RPL36AP6, RPS4XP17,
RP11-1180F24.3, ATP5PBP7, TNPO1P2, ZNF98, BRWD1P1, RP11-249C24.12, C1DP2, AC108039.1, SLC25A5P8, ALDH7A1P3, RP11-524L6.2, PIWIL2, AC092170.1, TPRX1, AC079305.5, AC004920.2, WDFY2, BIRC8, KB-1205A7.1, RP11-963H1.1, ZNF208, RP4-580O19.2, AC114755.4, NPM1P43, ZNF85,
IGDCC3, POTEJ, RP11-392C20.1, OR10G8, RP11-538P18.1, OR2G6, AC099535.4, RP11-313J2.1, OR13H1, RP3-352A20.1, MSH6, TRPC5OS, RP11-166J22.1, RP11-672L10.5, RP11-204K16.1, ZFYVE9P1, ZNF724, RP11-352B15.5, RP5-1050K3.3, RP11-983C2.1, ZPLD1, RP5-837J1.1, RP11-301G21.1, CTB-23I7.2, MTRNR2L3,
OR2T10, KCNT2, RPS8P3, RP11-109P14.8, RP11-571E6.1, RP1-146I3.1, GAPDHP54, CTD-3093M3.1, OR10S1, RP11-76H14.5, CCNQP3, RPL19P14, AMY1A, RAD51C, AC002523.1, AC087651.1, AGGF1P7, INSM2, TOMM20P2, OR10G6, RP6-218J18.2, AC104389.31, EYA2, KRT89P, RP11-305L7.5,
ZNF100, AKAP13, MTCL1P1, RPS4XP21, MT1P3, NF1P3, AC010492.2, BNIP3P36, AC092573.2, VN1R87P, BLM, ATP6V1E1P1, ATL2, ZNF431, RP11-107C16.2, TBCAP1, RP11-369J21.11, RARRES2P10, RP11-299H22.4, TUBB4BP5, VN1R69P, IGLVI-20, CHRNA7, CTC-661I16.2, SDC4P,
DHX57, RP11-967K21.2, BNIP3P30, RP13-347D8.1, RP13-177J6.3, CENPF, ZNF682, GS1-466O4.5, RARRES2P7, ATAD5, USP3, RP4-803A2.1, EEF1A1P27, ZNF486, GAPDHP51, CTSL3P, ASRGL1, ZNF681, GNG4, ACTR3P3, USP49, ZNF971P, FANCL, CHRFAM7A, FLVCR1,
IMPDH1P11, LRRC37A4P, RP11-1217F2.1, VTA1P2, KCNS2, UBBP1, ZNF66, HELLS, ZNF826P, ST6GALNAC5, NF1P12, C2orf69P2, AC079112.1, OR10G4, RPSAP31, RPS7P6, RP11-101B14.1, TP53TG3HP, RP11-481K9.4, ZNF728, RP1-50A13.1, NUCKS1P1, RPL36AP35, RP1-136J15.5, ZIM2,
ZNF891, ITPRIPL1, CEP152, ZNF439, RP11-92C4.4, RP11-26F2.2, MMS22L, RP11-343B5.1, SGCD, PPP6R2P1, ZNF695, LHX5, ZNF849P, HACD3, DUXAP6, MNX1, MSH5, ZNF124, ISL2, RP11-716A19.3, SAYSD1, DCC, MYH10, SUCLA2P3, TEX14,
RPSAP23, RP5-945F2.1, RP11-416L21.2, CDV3P1, RP11-467N20.7, OR1AA1P, BNIP3P17, ZNF833P, MSH2, RPL17P20, PKLR, PLCXD1, KIAA1586, BNIP3P29, RP11-145O15.2, OR5AW1P, ZNF107, PTMAP8, ELOVL2, MDM4, CCDC144CP, PAICSP2, RNASEH2B, C17orf75, CNPY1,
EIF5P1, CTCFL, FREM1, CTD-2554C21.2, BNIP3P27, TMEM97, ZNF527, SLC25A5P5, ZNF273, RP11-3J11.1, CHRNA1, TOP2A, ZNF93, AC000077.2, RPL17P51, RP11-299H22.3, THAP12P6, PIN4P1, GJA6P, MEMO1P3, TIPIN, HUNK, TBC1D7, CEP76, OR6M2P
